Organism: Homo sapiens
Source: DisGeNET, all sources
Class: Disease or Syndrome

Score 0.3 or more (2):
SEMA7A KLB

Score below 0.1, mostly text-mined (21):
GNRHR CHD7 KISS1R FGFR1 GNRH1 RMRP TACR3 AMH CGA CGB3 HTC2 ANOS1 KISS1 TAC3 NTN1 SEMA3A FLRT3 WDR11 PROK2 CGB5 CGB8

Disease: Congenital hypogonadotropic hypogonadism
UMLS: C3899503
